endocytosis
Schizosaccharomyces pombe, Gene Ontology annotations

A cellular process in which cells take up external materials or membrane constituents by the invagination of a part of the plasma membrane to form a new membrane-bounded vesicle.

Identifier: GO:0006897
Synonyms: endocytic import into cell; vesicle endocytosis
Parent terms: is a import into cell
Child terms with annotated genes: receptor-mediated endocytosis (51); ubiquitin-dependent endocytosis (8); endocytosis, site selection (3)
Aspect: biological process
Evidence codes: EXP inferred from experiment; IBA biological aspect of ancestor; IEA electronic annotation; IGI genetic interaction; IMP mutant phenotype

Genes annotated directly (5):
- eng2 (endo-1,3(4)-beta-glucanase): involved in, IMP PMID:25040903
- end4 (clathrin adaptor End4): involved in, IMP PMID:21652630; IEA; IBA
- ubp9 (ubiquitin hydrolase Ubp9): involved in, IMP PMID:20838651
- ank1 (ankyrin repeat-containing protein): involved in, EXP PMID:37531259
- lsb1 (SH3 domain-containing protein): involved in, IGI with eng2 PMID:25040903

Genes annotated directly: involved in, IBA (21):
act1, apl1, apl2, apl6, arp9, bzz1, cdc42, dip1, ede1, ent1, myo1, myo52, neo1, osh2, osh3, osh6, pan1, pik3, shd1, ucp8, vps1

Genes annotated directly: involved in, IEA; IBA (4):
- end3 (actin cortical patch component End3)
- hob1 (BAR adaptor protein Hob1)
- hob3 (BAR adaptor protein Hob3)
- lsb5 (protein lsb5)

Further genes annotated to more specific terms (41):
- aly1 (arrestin-related trafficking adapter)
- aly2 (arrestin Aly1-like protein)
- aly3 (arrestin-related substrate adaptor Aly3)
- any1 (arrestin-related substrate adaptor Any1)
- any2 (arrestin-related substrate adaptor Any2)
- apl3 (AP-2 adaptor complex subunit Alp3)
- apm4 (AP-2 adaptor complex subunit Apm4)
- aps2 (AP-2 adaptor complex subunit Aps2)
- arc1 (ARP2/3 actin-organizing complex WD repeat subunit Sop2)
- arc2 (ARP2/3 actin-organizing complex subunit Arc34)
- arc3 (ARP2/3 actin-organizing complex subunit Arc21)
- arc4 (ARP2/3 actin-organizing complex subunit Arc4)
- arc5 (ARP2/3 actin-organizing complex subunit Arc5)
- arp2 (ARP2/3 actin-organizing complex actin-related protein subunit Arp2)
- arp3 (ARP2/3 actin-organizing complex actin-related protein subunit Arp3)
- btn1 (battenin CLN3 family protein)
- chc1 (clathrin heavy chain Chc1)
- clc1 (clathrin light chain Clc1)
- fim1 (fimbrin)
- gef1 (RhoGEF for Cdc42 (Gef1))
- irc6 (recombination protein Irc6)
- lsb4 (actin cortical patch component Lsb4)
- mug137 (BAR adaptor protein Mug137)
- mug170 (arrestin family membrane adaptor Mug170)
- pal2 (pal1 family early clathrin mediated endocytosis factor, meiosis specific Pal2)
- pos1 (protein Pos1)
- pub1 (HECT-type ubiquitin-protein ligase E3 Pub1)
- rcr1 (protein Rcr1)
- rod1 (arrestin/PY protein 1)
- scd1 (RhoGEF Scd1)
- spa2 (GTPase-activating protein)
- SPOM_SPBC19C2.10 (BAR adaptor protein)
- SPOM_SPBC557.05 (arrestin, meiosis specific)
- syp1 (cytoskeletal protein Syp1)
- ubc4 (ubiquitin-conjugating enzyme Ubc4)
- ubi1 (ubiquitin-60S ribosomal protein L40 fusion protein)
- ucp7 (UBA/TPR/DNAJ domain protein Ucp7)
- vrp1 (verprolin)
- wsp1 (actin assembly factor)
- yap18 (ENTH/VHS domain protein)
- ync13 (Munc family exocytic/endocytic regulator Ync13)
